GO0015355 secondary active monocarboxylate transmembrane transporter activity
Homo sapiens, miEAA, miRWalk GO mature

microRNAs (12):
- hsa-miR-124-3p
- hsa-miR-128-3p
- hsa-miR-16-5p
- hsa-miR-192-5p
- hsa-miR-215-5p
- hsa-miR-23b-3p
- hsa-miR-320a-3p
- hsa-miR-376a-3p
- hsa-miR-376a-5p
- hsa-miR-484
- hsa-miR-615-3p
- hsa-miR-98-5p
